# NOTCH1 (notch receptor 1) (part 1 of 4)

Organism: Homo sapiens
Source: GTRD 20.06
Method: at least one ChIP-seq meta-cluster of the factor in the promoter, -1000 to +100 bp from the transcription start site

Bound genes (12189):
A2MP1 AAAS AACSP1 AADACP1 AAGAB AAK1 AAMDC AAMP AANAT AAR2 AARD AARS1 AARS2 AARSD1 AASDHPPT AASS AATBC AATF ABAT ABCA17P ABCA3 ABCA6 ABCA7 ABCB10 ABCB5
ABCB6 ABCB7 ABCB8 ABCB9 ABCC1 ABCC3 ABCC4 ABCC5 ABCC8 ABCD1 ABCF2 ABCF3 ABHD10 ABHD12 ABHD13 ABHD16A ABHD17A ABHD17B ABHD18 ABHD2 ABHD8 ABI1 ABI2 ABI3 ABITRAM
ABLIM1 ABLIM2 ABLIM3 ABO ABR ABRAXAS2 ABT1 ABTB2 ABTB3 AC000067.1 AC002310.2 AC002310.4 AC002384.1 AC002470.1 AC003102.1 AC003988.1 AC003991.1 AC004231.3 AC004542.1 AC004691.1 AC004771.3 AC004771.4 AC004825.2 AC004832.4 AC004832.5
AC004839.2 AC004854.2 AC004895.1 AC004908.2 AC005008.2 AC005100.1 AC005262.2 AC005280.1 AC005307.1 AC005332.1 AC005342.1 AC005381.1 AC005394.1 AC005523.1 AC005580.1 AC005597.1 AC005609.2 AC005614.1 AC005616.1 AC005625.1 AC005759.1 AC005786.2 AC005863.1 AC005920.4 AC005972.1
AC005972.3 AC006003.1 AC006115.1 AC006116.9 AC006213.2 AC006238.1 AC006449.6 AC006483.2 AC006511.4 AC007100.1 AC007228.1 AC007250.1 AC007405.2 AC007405.3 AC007563.2 AC007637.1 AC007639.1 AC007686.3 AC007787.1 AC007795.1 AC007834.1 AC007879.2 AC007881.3 AC008147.1 AC008164.1
AC008403.3 AC008443.4 AC008543.5 AC008572.1 AC008667.3 AC008667.4 AC008686.1 AC008734.2 AC008735.1 AC008735.2 AC008736.2 AC008738.1 AC008738.5 AC008764.6 AC008875.1 AC008894.1 AC008897.2 AC008948.1 AC009063.1 AC009093.6 AC009097.3 AC009118.2 AC009133.2 AC009133.4 AC009159.1
AC009163.7 AC009237.15 AC009309.1 AC009403.2 AC009522.1 AC009570.1 AC009686.2 AC009716.1 AC009812.1 AC009812.3 AC009831.1 AC009951.5 AC009961.1 AC010201.1 AC010223.1 AC010271.2 AC010280.1 AC010319.3 AC010319.5 AC010327.5 AC010445.1 AC010487.3 AC010504.1 AC010654.1 AC010729.2
AC010735.2 AC010761.5 AC010907.1 AC010973.2 AC010980.1 AC010997.3 AC011257.1 AC011352.1 AC011445.2 AC011455.1 AC011466.1 AC011474.3 AC011498.1 AC011516.1 AC011518.1 AC011731.1 AC011753.2 AC011815.1 AC012306.2 AC012313.7 AC012368.1 AC012485.1 AC012615.1 AC013394.1 AC013546.1
AC013565.3 AC013762.1 AC015563.2 AC015712.1 AC015726.1 AC015726.2 AC015795.1 AC015802.4 AC015813.1 AC015819.2 AC015849.2 AC015912.3 AC016027.1 AC016257.1 AC016405.2 AC016700.3 AC016773.1 AC017083.1 AC018521.7 AC018616.1 AC018653.1 AC018653.3 AC019131.1 AC019270.1 AC020558.1
AC020765.2 AC020905.1 AC020910.5 AC020922.4 AC020978.4 AC021549.1 AC021594.2 AC022098.2 AC022098.4 AC022113.1 AC022154.1 AC022182.1 AC022211.1 AC022364.1 AC022509.4 AC022784.3 AC023034.1 AC023137.1 AC023469.2 AC023509.3 AC023824.1 AC024575.1 AC024651.2 AC024681.2 AC025287.2
AC025430.1 AC025442.1 AC025766.1 AC025810.1 AC026191.1 AC026202.2 AC026458.2 AC026471.1 AC026495.1 AC026583.1 AC026620.1 AC026691.1 AC026803.2 AC027031.2 AC027307.1 AC027449.1 AC027682.6 AC027807.2 AC034102.3 AC034223.1 AC034226.1 AC039056.2 AC040174.1 AC040914.1 AC044849.1
AC048341.2 AC053503.5 AC061961.1 AC063977.6 AC064805.1 AC064874.1 AC067930.1 AC068189.1 AC068205.2 AC068473.5 AC068724.1 AC068790.6 AC068898.1 AC069185.1 AC069213.1 AC073050.1 AC073263.2 AC073842.2 AC073896.4 AC074011.1 AC074032.1 AC074044.1 AC074050.2 AC074135.1 AC074135.2
AC074344.2 AC078795.1 AC078846.1 AC078980.1 AC079305.1 AC079305.3 AC079313.2 AC079447.1 AC079610.1 AC080013.5 AC083799.1 AC083843.2 AC083880.1 AC084018.2 AC084082.1 AC084125.1 AC084125.4 AC084211.1 AC084346.1 AC084871.1 AC087164.1 AC087239.1 AC087280.2 AC087388.1 AC087500.2
AC087623.1 AC087623.2 AC087752.3 AC090115.1 AC090360.1 AC090409.1 AC090607.5 AC090630.1 AC090692.1 AC090826.2 AC090844.2 AC090912.1 AC090970.2 AC091096.1 AC091212.1 AC091271.1 AC091820.2 AC091965.1 AC092069.1 AC092117.1 AC092138.2 AC092139.1 AC092171.4 AC092279.1 AC092634.4
AC092675.2 AC092720.1 AC092807.2 AC092807.3 AC092811.1 AC092944.1 AC093334.1 AC093503.1 AC093512.1 AC093620.1 AC093904.1 AC096920.1 AC097372.1 AC097478.2 AC097478.3 AC097532.2 AC097724.1 AC098614.1 AC098850.2 AC098934.4 AC099343.2 AC099499.1 AC099508.1 AC099541.1 AC100778.3
AC100791.1 AC100793.2 AC100835.1 AC103724.3 AC103740.2 AC103952.1 AC104118.1 AC104123.1 AC104417.2 AC104564.4 AC104662.2 AC105105.1 AC105137.2 AC105219.2 AC105393.2 AC106028.2 AC107980.1 AC108002.1 AC108463.2 AC109322.1 AC109454.2 AC109464.2 AC110011.1 AC110285.6 AC110769.2
AC112219.2 AC112220.2 AC112907.3 AC114271.1 AC114488.3 AC114956.1 AC114956.3 AC115618.1 AC116021.1 AC116025.2 AC116036.2 AC116312.1 AC118553.1 AC120024.1 AC120498.9 AC123912.1 AC126175.2 AC126407.1 AC126696.1 AC127002.2 AC127521.1 AC128687.2 AC128709.1 AC129510.1 AC131235.3
AC131254.2 AC131934.1 AC131956.2 AC132872.1 AC132872.2 AC133550.3 AC133552.5 AC134349.1 AC134682.1 AC134772.1 AC135048.3 AC135050.5 AC135178.2 AC135178.4 AC135782.2 AC135803.1 AC136628.4 AC137630.3 AC138512.1 AC139491.3 AC139530.1 AC140118.1 AC142472.1 AC145207.7 AC145285.3
AC145285.6 AC211476.2 AC231533.1 AC233976.1 AC233992.1 AC233992.3 AC234772.2 AC239799.1 AC239802.1 AC242426.2 AC242426.3 AC242988.1 AC243960.3 AC244517.4 AC244517.7 AC245014.3 AC245041.2 AC245052.1 AC245884.8 AC254629.1 ACAA1 ACAD10 ACAD11 ACAD8 ACAD9
ACADM ACADSB ACADVL ACAP1 ACAP2 ACAP3 ACAT1 ACAT2 ACBD3 ACBD4 ACBD5 ACBD7 ACIN1 ACKR2 ACLY ACO1 ACO2 ACOT13 ACOT7 ACOT8 ACOT9 ACOX1 ACOX3 ACP2 ACP6
ACP7 ACSF3 ACSL1 ACSL3 ACSL6-AS1 ACSM1 ACSM3 ACSS1 ACTB ACTG1 ACTG1P23 ACTG1P25 ACTL6A ACTL6B ACTMAP ACTN1 ACTN1-DT ACTN3 ACTN4 ACTR1A ACTR1B ACTR2 ACTR3 ACTR3B ACTR5
ACTR8 ACVR1C ACVR2A ACVR2B-AS1 ACVRL1 ACYP1 ACYP2 AD000671.3 ADA2 ADAD1 ADAM10 ADAM15 ADAM22 ADAM28 ADAM32 ADAM33 ADAM3A ADAM5 ADAM9 ADAMTS1 ADAMTS10 ADAMTS15 ADAMTS17 ADAMTS18 ADAMTS7
ADAMTS9 ADAMTSL4 ADAMTSL5 ADAP2 ADAR ADAT1 ADAT2 ADAT3 ADCK1 ADCK2 ADCK5 ADCY7 ADCY8 ADD1 ADGRA2 ADGRA3 ADGRB3 ADGRE2 ADGRF3 ADGRG1 ADGRL1 ADGRL1-AS1 ADGRL2 ADGRV1 ADH5
ADHFE1 ADI1 ADIPOR1 ADIPOR2 ADK ADM ADNP ADO ADORA1 ADPGK ADPRH ADPRHL1 ADPRM ADPRS ADRA1B ADRA1D ADRM1 ADSL ADSS1 ADSS2 ADTRP AEN AF038458.2 AF106564.1 AF111167.1
AF129075.2 AF129408.1 AF186192.3 AF230666.1 AF279873.3 AFAP1 AFDN AFF1 AFF3 AFF4 AFF4-DT AFG1L AFG3L1P AFG3L2 AFMID AFTPH AGA AGBL5 AGBL5-AS1 AGFG2 AGGF1 AGK AGK-DT AGO3 AGPAT1
AGPAT2 AGPS AGPS-DT AHCTF1 AHCY AHCYL1 AHCYL2 AHDC1 AHI1 AHI1-DT AHNAK AHRR AHSA1 AHSA2P AIDA AIFM1 AIG1 AIMP1 AIMP2 AIRIM AJ009632.2 AJUBA AK1 AK2 AK5
AK6 AK9 AKAP1 AKAP1-DT AKAP10 AKAP12 AKAP13 AKAP17A AKAP2 AKAP3 AKAP6 AKAP8 AKAP8L AKAP9 AKIRIN1 AKIRIN2 AKNAD1 AKR1A1 AKR1B1 AKR1D1 AKR1E2 AKR7A2 AKT1 AKT1S1 AKT3
AKTIP AL008635.1 AL020996.1 AL020997.2 AL021878.2 AL022157.1 AL022310.1 AL023806.1 AL023881.1 AL031665.2 AL031705.1 AL031714.1 AL031985.3 AL033384.1 AL034428.1 AL035404.2 AL035420.3 AL035458.2 AL035701.1 AL049569.1 AL049597.2 AL049612.1 AL049780.2 AL049796.1 AL049836.2
AL049840.4 AL049840.6 AL049870.3 AL049874.3 AL080276.2 AL109614.1 AL109741.3 AL109811.4 AL117350.1 AL118558.3 AL121820.2 AL121944.1 AL121987.1 AL132857.1 AL133230.1 AL133346.1 AL133551.1 AL133553.1 AL135905.1 AL135960.1 AL135999.3 AL136301.1 AL137024.1 AL137060.3 AL137071.1
AL137779.1 AL137802.2 AL137856.1 AL138478.1 AL138762.1 AL138831.2 AL138885.2 AL138895.1 AL138918.1 AL138966.2 AL139099.4 AL139120.1 AL139246.4 AL139246.5 AL139288.1 AL139412.1 AL139424.1 AL157762.1 AL158055.1 AL158071.4 AL158147.1 AL158152.2 AL160291.1 AL160313.1 AL161729.2
AL161756.1 AL161937.1 AL162171.1 AL162231.2 AL162497.1 AL162724.1 AL163953.1 AL353593.1 AL353651.1 AL353708.1 AL353708.3 AL353747.2 AL353801.3 AL353803.2 AL353803.4 AL354707.1 AL354810.1 AL354811.1 AL354892.1 AL354919.2 AL354950.1 AL355001.2 AL355306.2 AL355490.2 AL355803.1
AL356310.1 AL356441.1 AL356488.2 AL357033.3 AL357078.1 AL357314.1 AL358472.4 AL358790.1 AL358933.1 AL359258.2 AL359317.1 AL359458.1 AL359636.1 AL359764.1 AL360012.1 AL365436.2 AL390816.2 AL390860.1 AL391095.3 AL391335.1 AL392046.1 AL392172.1 AL442128.2 AL442638.1 AL445223.1
AL449266.1 AL450344.3 AL450426.1 AL450468.2 AL450990.1 AL451085.1 AL499627.1 AL512380.2 AL512506.1 AL513320.1 AL589765.7 AL590560.2 AL590714.1 AL590787.1 AL590822.2 AL592146.1 AL592166.1 AL592402.1 AL592430.2 AL592464.1 AL596094.1 AL627171.1 AL645941.1 AL663074.1 AL691403.2
AL691432.2 AL691482.3 AL732314.6 ALAS1 ALCAM ALDH18A1 ALDH1A2 ALDH1A3 ALDH2 ALDH3B1 ALDH3B2 ALDH4A1 ALDH5A1 ALDH6A1 ALDH7A1 ALDOA ALDOC ALG1 ALG10 ALG10B ALG11 ALG12 ALG13 ALG14 ALG2
ALG5 ALKAL1 ALKBH2 ALKBH3 ALKBH4 ALKBH5 ALKBH6 ALKBH7 ALKBH8 ALMS1 ALOX12B ALOX5AP ALOXE3 ALYREF AMD1 AMDHD2 AMER1 AMER3 AMFR AMMECR1L AMN1 AMN1-AS1 AMOTL2 AMPD3 AMT
AMZ2 AMZ2P1 ANAPC1 ANAPC11 ANAPC13 ANAPC15 ANAPC2 ANAPC5 ANG ANGEL1 ANGEL2 ANGPT1 ANGPTL4 ANGPTL6 ANK1 ANK3 ANKEF1 ANKFY1 ANKH ANKHD1 ANKHD1-DT ANKHD1-EIF4EBP3 ANKIB1 ANKMY1 ANKMY2
ANKRA2 ANKRD1 ANKRD10 ANKRD11 ANKRD11-AS2 ANKRD12 ANKRD13A ANKRD13B ANKRD13C ANKRD13C-DT ANKRD16 ANKRD17 ANKRD17-DT ANKRD18B ANKRD19P ANKRD20A11P ANKRD20A5P ANKRD23 ANKRD24 ANKRD27 ANKRD28 ANKRD30B ANKRD34A ANKRD36 ANKRD37
ANKRD39 ANKRD40CL ANKRD46 ANKRD49 ANKRD50 ANKRD52 ANKRD54 ANKRD62 ANKRD7 ANKRD9 ANKS1A ANKS1B ANKS3 ANKS6 ANKZF1 ANLN ANO1 ANO10 ANO7 ANP32A ANP32B ANP32E ANPEP ANTKMT ANTXR2
ANXA2 ANXA2R ANXA4 ANXA7 AOC1 AOPEP AP000317.1 AP000347.2 AP000640.1 AP000692.2 AP000769.2 AP000781.1 AP000786.1 AP000892.1 AP000915.2 AP000936.1 AP000944.1 AP001062.2 AP001063.1 AP001107.3 AP001120.1 AP001160.2 AP001160.3 AP001178.1 AP001189.4
AP001198.2 AP001267.1 AP001267.2 AP001269.4 AP001363.2 AP001412.1 AP001429.1 AP001432.1 AP001434.1 AP001437.1 AP001453.1 AP001469.2 AP002433.1 AP003068.1 AP003354.2 AP003419.2 AP003680.1 AP003900.1 AP005137.2 AP005264.1 AP005273.1 AP005329.3 AP005482.2 AP006621.4 AP1G1
AP1M1 AP1M2 AP1S2 AP2A1 AP2A2 AP2B1 AP2M1 AP2S1 AP3B1 AP3D1 AP3M2 AP3S1 AP3S2 AP4B1 AP4E1 AP4M1 AP4S1 AP5M1 AP5S1 APAF1 APBA2 APBA3 APBB1IP APBB2 APBB3
APC APC2 APCDD1 APCDD1L-DT APEX1 APH1A API5 APIP APLF APLN APLP2 APMAP APOBR APOLD1 APOLTP APOM APP APP-DT APPBP2 APPL1 APTR APTX AQP4 AQR ARAF
ARAP1 ARAP2 ARAP3 ARB2A ARC AREG AREL1 ARF1 ARF4 ARF5 ARF6 ARFGAP1 ARFGAP2 ARFIP1 ARFIP2 ARFRP1 ARGLU1 ARHGAP1 ARHGAP19 ARHGAP19-SLIT1 ARHGAP25 ARHGAP26 ARHGAP27 ARHGAP29 ARHGAP31-AS1
ARHGAP33 ARHGAP39 ARHGAP4 ARHGAP44 ARHGAP45 ARHGAP5 ARHGDIA ARHGEF1 ARHGEF10 ARHGEF12 ARHGEF15 ARHGEF16 ARHGEF17 ARHGEF18 ARHGEF2 ARHGEF2-AS2 ARHGEF37 ARHGEF7 ARHGEF9 ARID1A ARID1B ARID2 ARID3A ARID3B ARID4A
ARID4B ARID5A ARID5B ARIH2 ARK2C ARL1 ARL10 ARL13B ARL15 ARL16 ARL2 ARL2-SNX15 ARL2BP ARL4A ARL5B ARL6 ARL6IP1 ARL6IP5 ARL6IP6 ARL8A ARL8B ARL9 ARLNC1 ARMC1 ARMC2
ARMC3 ARMC5 ARMC6 ARMC7 ARMC8 ARMCX4 ARMH1 ARMH3 ARMH4 ARPC1A ARPC2 ARPC3 ARPC4 ARPC4-TTLL3 ARPC5 ARPC5L ARPIN ARPP19 ARPP21 ARRB2 ARRDC1 ARRDC3 ARRDC4 ARSA ARSD
ARSK ARV1 ARVCF ASAH1 ASAP1 ASB1 ASB2 ASB6 ASB8 ASCC3 ASCL2 ASF1A ASF1B ASGR1 ASH1L ASH2L ASL ASNS ASPH ASPHD1 ASPHD2 ASPM ASPSCR1 ASRGL1 ASS1
ASTILCS ASXL1 ASXL3 ASZ1 ATAD1 ATAD2 ATAD2B ATAD3A ATAD3B ATAD5 ATE1 ATF1 ATF2 ATF3 ATF4 ATF6 ATF6-DT ATF6B ATF7 ATF7-NPFF ATF7IP2 ATG10 ATG101 ATG12 ATG13
ATG14 ATG16L1 ATG16L2 ATG2A ATG3 ATG4A ATG4B ATG4C ATG4D ATG5 ATG7 ATG9A ATIC ATL1 ATL3 ATM ATOSB ATP11C ATP13A1 ATP13A2 ATP13A4 ATP1A1-AS1 ATP1A4 ATP1B3 ATP23
ATP2A1 ATP2A1-AS1 ATP2A3 ATP2B1 ATP2B4 ATP2C1 ATP4A ATP5F1A ATP5F1B ATP5F1C ATP5F1D ATP5F1E ATP5IF1 ATP5MC1 ATP5MC2 ATP5ME ATP5MF ATP5MF-PTCD1 ATP5MG ATP5MJ ATP5MK ATP5PD ATP5PF ATP5PO ATP6AP1
ATP6AP1-DT ATP6AP2 ATP6V0A1 ATP6V0A4 ATP6V0B ATP6V0D1 ATP6V0D1-DT ATP6V0E1 ATP6V0E2 ATP6V0E2-AS1 ATP6V1B1 ATP6V1B2 ATP6V1C1 ATP6V1E2 ATP6V1F ATP6V1G1 ATP6V1G2 ATP6V1G2-DDX39B ATP6V1H ATP7A ATP7B ATP8A1 ATP8B1 ATP8B3 ATP8B4
ATP9B ATPAF2 ATPSCKMT ATR ATRAID ATRNL1 ATRX ATXN1L ATXN2 ATXN2-AS ATXN2L ATXN7 ATXN7L1 ATXN7L3 ATXN7L3B AUH AUP1 AURKA AURKAIP1 AURKB AVL9 AVPI1 AXIN2 AXL AZI2
AZIN1 AZIN2 B2M B3GALNT2 B3GALT4 B3GALT6 B3GAT3 B4GALNT2 B4GALT2 B4GALT6 B4GALT7 B9D1 B9D2 BABAM1 BABAM2 BACC1 BACE1 BACE2 BACH1-IT3 BACH2 BAG3 BAG5 BAG6 BAHCC1 BAHD1
BAIAP2 BAIAP2-DT BAIAP3 BANF1 BANP BAP1 BARD1 BARX1 BARX1-DT BASP1 BATF3 BAX BAZ1A BAZ1B BAZ2A BAZ2B BBC3 BBIP1 BBOF1 BBOX1 BBS10 BBS12 BBS2 BBS4 BBS5
BBS7 BBS7-DT BBS9 BBX BCAN BCAN-AS2 BCAP29 BCAP31 BCAR1 BCAR3 BCAS1 BCAS3 BCAT1 BCAT2 BCDIN3D-AS1 BCKDHB BCKDK BCL11A BCL2L1 BCL2L11 BCL2L12 BCL2L13 BCL2L2 BCL2L2-PABPN1 BCL3
BCL6 BCL6B BCL7C BCL9 BCLAF1 BCORL1 BCR BCRP8 BDH1 BDH2 BDNF-AS BDP1 BEAN1 BECN1 BEND3 BEND5 BEND6 BET1 BET1L BEX1 BFAR BFSP1 BFSP2 BHLHE23 BHLHE40
BICD2 BICDL1 BICRA BICRA-AS2 BICRAL BIN1 BIN2 BIRC2 BIRC3 BIRC5 BIRC6 BIVM BKGD BLCAP BLM BLMH BLOC1S1 BLOC1S2 BLOC1S3 BLOC1S4 BLOC1S5 BLOC1S5-TXNDC5 BLTP1 BLTP2 BLTP3A
BLVRB BLZF1 BMAL1 BMERB1 BMF BMI1 BMP1 BMP2K BMP4 BMP7 BMPR1B BMS1 BMS1P4 BMS1P4-AGAP5 BMX BNC2 BNIP1 BNIP2 BNIP3 BNIP3L BNIP3P47 BOD1 BOD1L1 BOLA1 BOLA2P3
BOP1 BORA BORCS7 BORCS8 BPGM BPHL BPNT2 BPTF BRAF BRAP BRAT1 BRCA1 BRD2 BRD3 BRD4 BRD7 BRD7P5 BRD8 BRF1 BRF2 BRI3 BRINP2 BRIP1 BRIX1 BRK1
BRME1 BRMS1 BRMS1L BROX BRPF1 BRPF3 BRSK2 BRWD1 BSCL2 BSDC1 BST1 BSX BTBD1 BTBD10 BTBD19 BTBD7 BTBD8 BTD BTF3 BTF3L4 BTG1 BTG2-DT BTK BTNL12P BTRC
BUB1 BUB1B BUB3 BUD13 BUD13-DT BUD23 BUD31 BX255925.1 BX284668.6 BX323046.1 BX470209.2 BYSL BZW2 C10orf143 C10orf88 C10orf95-AS1 C11orf24 C11orf58 C11orf68 C11orf71 C11orf91 C11orf96 C11orf97 C11orf98 C12orf42
C12orf43 C12orf57 C12orf60 C12orf76 C13orf46 C14orf119 C14orf93 C15orf40 C15orf61 C16orf46 C16orf86 C16orf95 C16orf95-DT C17orf100 C17orf113 C17orf58 C17orf67 C17orf75 C18orf32 C18orf54 C19orf12 C19orf25 C19orf38 C19orf44 C19orf47
C19orf48P C19orf53 C19orf81 C1GALT1 C1GALT1C1 C1orf116 C1orf159 C1orf21 C1orf21-DT C1orf220 C1orf35 C1orf52 C1orf56 C1orf74 C1QL4 C1QTNF1 C1RL C1RL-AS1 C21orf58 C21orf91 C22orf39 C22orf46P C2CD3 C2orf15 C2orf42
C2orf76 C2orf92 C3 C3orf18 C3orf38 C3orf86P C4orf33 C4orf36 C4orf46 C5orf22 C5orf34 C6orf120 C6orf132 C6orf47 C6orf58 C6orf89 C7orf57 C8G C8orf17 C8orf33 C8orf44 C8orf58 C8orf76 C9orf163 C9orf43
C9orf78 C9orf85 CA14 CA2 CA5B CA5BP1 CA6 CA8 CAAP1 CAB39 CAB39L CABCOCO1 CABIN1 CABLES2 CABYR CACHD1 CACNA1E CACNA2D4 CACNB3 CACNG2 CACTIN CACYBP CADM1 CADM3 CADM4
CALCOCO1 CALCOCO2 CALCRL CALD1 CALM1 CALM2 CALM3 CALR CALR3 CALU CAMK2B CAMK2N1 CAMKMT CAMP CAMSAP1 CAMSAP2 CAMTA1 CAMTA2 CAND1 CANT1 CANX CAP1 CAPG CAPN10 CAPN10-DT
CAPN12 CAPN15 CAPN2 CAPN3 CAPNS1 CAPRIN1 CAPS2 CAPSL CAPSL-DT CAPZA1 CAPZA2 CARD14 CARD19 CARD8 CARHSP1 CARHSP1-DT CARM1 CARMIL1 CARS1 CARS2 CASC2 CASC3 CASKIN2 CASP1 CASP2
CASP4 CASP4LP CASP6 CASP7 CASP8AP2 CASP9 CASTOR3P CASZ1 CAT CATSPERD CATSPERE CATSPERG CATSPERQ CATSPERT CAV2 CAV2-DT CBFA2T3 CBFB CBL CBLB CBLL1 CBLL1-AS1 CBLN3 CBR3-AS1 CBR4
CBX1 CBX3 CBX4 CBX5 CBX8 CBY1 CC2D1A CC2D2B CCAR2 CCDC102B CCDC106 CCDC117 CCDC12 CCDC120 CCDC122 CCDC124 CCDC126 CCDC13 CCDC136 CCDC137 CCDC146 CCDC148 CCDC15 CCDC150 CCDC159
CCDC163 CCDC167 CCDC174 CCDC18 CCDC180 CCDC181 CCDC186 CCDC191 CCDC22 CCDC24 CCDC25 CCDC28A CCDC28A-AS1 CCDC30 CCDC34 CCDC39-AS1 CCDC43 CCDC51 CCDC57 CCDC59 CCDC6 CCDC61 CCDC66 CCDC69 CCDC7
CCDC70 CCDC77 CCDC82 CCDC85A CCDC85B CCDC85C CCDC86 CCDC88A CCDC88C CCDC9 CCDC90B CCDC91 CCDC92 CCDC97 CCDC9B CCHCR1 CCL2 CCL3 CCM2 CCN1 CCN2 CCN3 CCN5 CCNA1 CCNB1
CCNB2 CCNC CCND1 CCND3 CCNDBP1 CCNE1 CCNE2 CCNF CCNG1 CCNG2 CCNH CCNI CCNJ CCNJL CCNK CCNL1 CCNL2 CCNT1 CCNT2 CCNY CCNYL1 CCP110 CCPG1 CCR10 CCSAP
CCSER2 CCT2 CCT3 CCT4 CCT5 CCT6A CCT6B CCT6P1 CCT6P3 CCT7 CCT8 CD19 CD1D CD22 CD24 CD27-AS1 CD276 CD28 CD2AP CD2BP2 CD320 CD34 CD37 CD38 CD46
CD46P1 CD47 CD52 CD55 CD58 CD59 CD68 CD69 CD72 CD86 CD93 CDADC1 CDC123 CDC14A CDC14B CDC20 CDC20-DT CDC23 CDC25A CDC25B CDC25C CDC26 CDC27 CDC34 CDC37
CDC37L1 CDC37L1-DT CDC40 CDC42 CDC42BPB CDC42EP3 CDC42EP4 CDC42SE1 CDC42SE2 CDC45 CDC50A CDC50B CDC5L CDC6 CDC73 CDCA2 CDCA3 CDCA4 CDCA5 CDCA7L CDCA8 CDH1 CDH11 CDH13-AS2 CDH3
CDH4 CDH5 CDH6 CDHR3 CDIN1 CDIP1 CDIPT CDIPTOSP CDK1 CDK10 CDK11A CDK11B CDK12 CDK13 CDK14 CDK16 CDK17 CDK18 CDK19 CDK2 CDK2AP1 CDK2AP2 CDK4 CDK5 CDK5RAP1
CDK5RAP2 CDK5RAP3 CDK6 CDK6-AS1 CDK7 CDK8 CDK9 CDKL2 CDKL3 CDKN1A CDKN1B CDKN1C CDKN2A CDKN2AIP CDKN2C CDKN2D CDKN3 CDNF CDO1 CDON CDR2 CDR2-DT CDS1 CDS2 CDV3
CDYL CEACAM1 CEACAM16-AS1 CEBPA CEBPA-DT CEBPG CEBPZ CECR2 CEL CELA3B CELF2 CELF4 CELF6 CELSR1 CELSR3 CENATAC CEND1 CENPA CENPBD1P CENPC CENPCP1 CENPE CENPF CENPH CENPI
CENPK CENPL CENPM CENPN CENPO CENPP CENPQ CENPS CENPS-CORT CENPT CENPU CENPW CENPX CEP104 CEP120 CEP126 CEP128 CEP131 CEP135 CEP152 CEP162 CEP164 CEP170 CEP170B CEP19
CEP192 CEP250 CEP290 CEP295 CEP350 CEP41 CEP43 CEP44 CEP55 CEP57 CEP57L1 CEP63 CEP68 CEP70 CEP72 CEP76 CEP78 CEP83 CEP83-DT CEP85 CEP89 CEP95 CEP97 CERCAM CERKL
CEROX1 CERS5 CERS6 CERT1 CES2 CETN1 CETN2 CFAP100 CFAP100-DT CFAP119 CFAP126 CFAP144 CFAP184 CFAP20 CFAP20DC CFAP210 CFAP221 CFAP263 CFAP298 CFAP298-TCP10L CFAP410 CFAP43 CFAP52 CFAP53 CFAP54
CFAP57 CFAP58 CFAP58-DT CFAP61 CFAP68 CFAP69 CFAP74 CFAP77 CFAP91 CFAP96 CFAP97 CFAP99 CFDP1 CFL1 CFL1P1 CFL2 CFLAR CGGBP1 CGRRF1 CHAC2 CHAF1A CHAMP1 CHAT CHCHD1 CHCHD2
CHCHD3 CHCHD4 CHCHD4P5 CHCHD6 CHCHD7 CHCT1 CHD1 CHD1L CHD2 CHD3 CHD4 CHD6 CHD8 CHD9 CHDH CHEK1 CHEK2 CHERP CHFR CHGB CHI3L1 CHI3L2 CHIC2 CHID1 CHKA
CHKB CHKB-CPT1B CHKB-DT CHLSN CHM CHML CHMP1A CHMP1B CHMP2A CHMP3 CHMP4A CHMP4B CHMP7 CHP1 CHPF2 CHPT1 CHRAC1 CHRM1-AS1 CHRM3-AS2 CHRNB1 CHST10 CHST15 CHST8 CHSY1 CHTF8
CHTOP CHURC1 CHURC1-FNTB CIAO1 CIAO2A CIAO2B CIAO3 CIAPIN1 CIART CIB2 CIBAR1 CIBAR1-DT CIC CIDEA CIDECP1 CILK1 CIMAP1B CIMAP3 CIMIP2C CIMIP6 CINP CIP2A CIPC CIRBP CIROZ
CISD2 CIT CITED2 CITED4 CKAP2 CKAP2-DT CKAP2L CKAP4 CKAP5 CKB CKMT2-AS1 CKS1B CKS2 CLASP1 CLASP2 CLASRP CLBA1 CLCC1 CLCN3 CLCN6 CLCN7 CLCNKB CLDN1 CLDN11 CLDN12
CLDN14-AS1 CLDN16 CLDN22 CLDN7 CLDND1 CLEC14A CLEC16A CLEC18A CLEC1B CLEC4A CLEC4OP CLGN CLHC1 CLIC1 CLIC4 CLIC5 CLINT1 CLIP1 CLIP3 CLK1 CLK2 CLK3 CLK4 CLMB CLN3
CLN5 CLN6 CLN8 CLN8-AS1 CLP1 CLPB CLPP CLPSL2 CLPTM1L CLPX CLSPN CLSTN3 CLTA CLTB CLTC CLUH CLUHP3 CLVS1 CLYBL CMAHP CMC1 CMC2 CMC4 CMIP CMTM3
CMTM4 CMTM6 CMTM7 CNBD2 CNBP CNDP2 CNEP1R1 CNGA1 CNGB1 CNIH3 CNIH3-AS2 CNIH4 CNKSR2 CNKSR3 CNN3 CNNM2 CNNM3 CNOT1 CNOT10 CNOT12 CNOT2 CNOT3 CNOT4 CNOT6 CNOT7
CNP CNPPD1 CNPY2 CNST CNTD1 CNTN5 CNTRL CNTROB COA1 COA3 COA4 COA5 COA6 COA6-AS1 COA8 COASY COG1 COG2 COG3 COG5 COG6 COG7 COG8 COIL COL12A1
COL14A1 COL18A1 COL19A1 COL4A2 COL5A1 COL6A1 COL6A4P1 COL9A2 COLGALT1 COMMD1 COMMD2 COMMD4 COMMD5 COMMD6 COMMD9 COP1 COP1P1 COPA COPB2 COPB2-DT COPE COPG1 COPS2 COPS4 COPS5
COPS6 COPS7A COPS7B COPS8 COPS8-DT COPS9 COPZ1 COQ10B COQ3 COQ6 COQ7 COQ7-DT COQ8A COQ8B COQ9 CORO1A CORO1C CORO2A CORO7 CORO7-PAM16 COTL1 COX10 COX10-DT COX11 COX14
COX15 COX16 COX17 COX18 COX20 COX4I1 COX4I2 COX5A COX6A1 COX6B1 COX6B2 COX7A2 COX7A2L COX7C COX7CP3 COX8A COX8CP1 CPAMD8 CPAP CPB2-AS1 CPD CPE CPEB2 CPEB2-DT CPEB3
CPLX1 CPNE1 CPNE4 CPNE5 CPNE8 CPOX CPPED1 CPQ CPS1 CPSF1 CPSF2 CPSF3 CPSF4 CPSF4L CPSF6 CPTP CPVL CPVL-AS2 CPXCR1 CPXM1 CR1L CR2 CRACD CRACR2A CRACR2B
CRAMP1 CRB3 CRBN CRCP CREB3 CREB3L2 CREB3L4 CREB5 CREBBP CREBL2 CREBRF CRELD1 CRELD2 CREM CRIP2 CRIPT CRIPTO CRISPLD2 CRK CRKL CRLS1 CRNKL1 CROCC CROCCP2 CROT
CRPPA-AS1 CRTC2 CRTC3 CRTC3-AS1 CRY1 CRY2 CRYBA2 CRYBB2P1 CRYBG1 CRYBG2 CRYZ CRYZL1 CRYZL2P CS CSAD CSDE1 CSE1L-DT CSGALNACT2 CSGALNACT2-DT CSK CSKMT CSMD3 CSNK1A1 CSNK1D CSNK1E
CSNK1G1 CSNK1G3 CSNK2B CSRNP2 CSRP1 CSRP1-AS1 CST3 CSTB CSTF1 CSTF2 CSTF2T CT75 CTBP1 CTBP1-DT CTDP1 CTDSP2 CTH CTHRC1 CTIF CTNNA1 CTNNA1-AS1 CTNNA3 CTNNAL1 CTNNB1 CTNNBIP1
CTNNBL1 CTNND2 CTNS CTPS1 CTPS2 CTR9 CTSA CTSB CTSC CTTN CTTNBP2 CTTNBP2NL CTU1 CTU2 CTXN1 CUEDC1 CUL3 CUL4A CUL4B CUL5 CUL9 CUTA CUTC CUX1 CWC15
CWC22 CWC25 CWC27 CWF19L1 CXADR CXCL16 CXCR2 CXCR5 CXorf38 CXXC4-AS1 CXXC5 CYB561 CYB561A3 CYB561D1 CYB561D2 CYB5A CYB5B CYB5D1 CYB5D2 CYB5R1 CYB5R5 CYBC1 CYC1 CYCS CYCSP3
CYLD CYP1B1 CYP1B1-AS1 CYP20A1 CYP24A1 CYP27A1 CYP2R1 CYP2U1 CYP39A1 CYP46A1 CYP4B1 CYP4F2 CYP4F3 CYP4F36P CYP4V2 CYP51A1 CYP51A1-AS1 CYREN CYRIB CYSLTR1 CYSRT1 CYSTM1 CYTH1 CYTH2 CYTIP
CZIB CZIB-DT DAAM1 DAB1 DAB2IP DACH2 DAD1 DAGLA DAGLB DALRD3 DANCR DAP3 DAPK3 DAPP1 DARS1 DARS1-AS1 DARS2 DAXX DAZAP1 DAZAP2 DBI DBNDD2 DBNL DBP DBR1
DBX2 DCAF1 DCAF11 DCAF13 DCAF15 DCAF17 DCAF4 DCAF6 DCAF7 DCAF8 DCAKD DCBLD1 DCBLD2 DCC DCDC1 DCDC2 DCHS2 DCLRE1B DCLRE1C DCP1B DCP2 DCPH1 DCTN1 DCTN4 DCTN5
DCTN6 DCTN6-DT DCUN1D2 DCUN1D3 DCUN1D4 DCUN1D5 DCXR DCXR-DT DDA1 DDAH1 DDAH2 DDB1 DDB2 DDHD1 DDHD1-DT DDHD2 DDI2 DDIT3 DDIT4 DDIT4-AS1 DDOST DDR1 DDX1 DDX17 DDX18
DDX19A DDX19A-DT DDX19B DDX21 DDX23 DDX24 DDX25 DDX31 DDX39A DDX39B DDX39B-AS1 DDX3X DDX41 DDX43 DDX43P3 DDX46 DDX47 DDX49 DDX5 DDX50 DDX51 DDX54 DDX55 DDX56 DDX60L
DEAF1 DEDD DEDD2 DEGS1 DELE1 DEMA1 DENND1A DENND1B DENND1C DENND2A DENND2B DENND3 DENND3-AS1 DENND4B DENND5A DENND5B-AS1 DENND6B DENR DEPDC1 DEPDC1B DEPDC5 DERA DERL1 DERL2 DERL3
DESI1 DESI2 DET1 DEXI DFFA DFFB DGAT1 DGAT2 DGAT2-DT DGCR2 DGCR8 DGKA DGKD DGKE DGKI DGKZ DGLUCY DGUOK DHCR24 DHCR7 DHCR7-DT DHDDS DHODH DHPS DHRS1
DHRS11 DHRS13 DHRS4 DHRS4-AS1 DHRS9 DHTKD1 DHX15 DHX29 DHX30 DHX32 DHX33 DHX34 DHX36 DHX38 DHX40 DHX8 DHX9 DIABLO DIAPH1 DIAPH3 DICER1 DICER1-AS1 DIDO1 DIMT1 DIO3OS
DIP2A DIP2B DIP2C DIPK1A DIPK2A DIRAS2 DIS3L2 DISC1 DKC1 DKFZP434A062 DLC1 DLD DLEU2 DLG1 DLG2 DLG4 DLG5 DLGAP1 DLGAP4 DLGAP5 DLL1 DLL3 DLL4 DLST DLX2
DLX2-DT DLX3 DLX6 DMAP1 DMBX1 DMD DMGDH DMKN DMRT2 DMTF1 DMTN DMWD DMXL1 DMXL2 DNAAF10 DNAAF19 DNAAF2 DNAAF3 DNAAF4 DNAAF4-CCPG1 DNAAF6 DNAAF8 DNAH10 DNAH11 DNAH14
DNAH17 DNAH2 DNAH6 DNAH7 DNAI2 DNAI3 DNAI4 DNAJA1 DNAJA3 DNAJB1 DNAJB11 DNAJB12 DNAJB13 DNAJB2 DNAJB3 DNAJB4 DNAJB5 DNAJB5-DT DNAJB9 DNAJC1 DNAJC10 DNAJC11 DNAJC13 DNAJC16 DNAJC17
DNAJC18 DNAJC19 DNAJC24 DNAJC27 DNAJC27-AS1 DNAJC28 DNAJC3 DNAJC3-DT DNAJC30 DNAJC5 DNAJC6 DNAJC7 DNAJC8 DNAL1 DNAL4 DNASE1 DNASE1L1 DNASE1L3 DNASE2 DNHD1 DNLZ DNM1 DNM1L DNM2 DNMBP
DNMT1 DNMT3A DNTTIP1 DNTTIP2 DOC2A DOCK10 DOCK2 DOCK4 DOCK6 DOCK8 DOCK9 DOHH DOK3 DOK4 DOK5 DOK6 DOLK DOLPP1 DONSON DOP1A DOP1B DORIP1 DOT1L DPCD DPF1
DPF2 DPH1 DPH2 DPH3 DPH3P2 DPH5 DPH5-DT DPH6 DPH6-DT DPH7 DPM1 DPM2 DPM3 DPP3 DPP6 DPP8 DPP9 DPY19L1 DPY19L2P4 DPY19L3 DPY19L3-DT DPY19L4 DPYSL5 DR1 DRAP1
DRC10 DRC3 DRC4 DRC7 DRC8 DRC9 DRG1 DRG2 DROSHA DSC2 DSC3 DSCC1 DSCR4 DSCR8 DSE DSG2 DSG3 DSP DSP-AS1 DST DSTN DSTYK DTD1 DTNA-AS1 DTNB
DTWD1 DTWD2 DTX1 DTX2 DTX3L DTX4 DTYMK DUS1L DUS2 DUS3L DUS4L DUSP1 DUSP10 DUSP14 DUSP15 DUSP18 DUSP22 DUSP23 DUSP28 DUSP3 DUSP6 DUSP7 DUSP8 DUT DUTP3
DUTP4 DUX4L17 DVL2 DXO DYM DYNC1H1 DYNC1I1 DYNC1I2 DYNC1LI2 DYNC1LI2-DT DYNC2H1 DYNC2I1 DYNC2I2 DYNC2LI1 DYNLL1 DYNLL2 DYNLL2-DT DYNLRB1 DYNLT2 DYNLT2B DYRK1A DYRK1B DYRK2 DYRK3 DYRK4
DZANK1 DZIP1 DZIP3 E2F1 E2F3 E2F5 E2F6 E2F7 E2F8 E4F1 EAPP EARS2 EBAG9 EBF3 EBF4 EBI3 EBNA1BP2 ECD ECE1 ECEL1 ECHDC1 ECI1 ECSIT ECT2 EDARADD
EDC3 EDC4 EDDM13 EDEM1 EDEM2 EDEM3 EDF1 EDIL3 EDIL3-DT EDN1 EDN3 EDNRB EED EEF1A1 EEF1A1P23 EEF1AKMT2 EEF1AKMT3 EEF1D EEF1E1 EEF2 EEF2KMT EEFSEC EEIG1 EEIG2 EFCAB11
EFCAB13 EFCAB7 EFCC1 EFEMP2 EFHB EFHC1 EFL1 EFNA1 EFNA3 EFNA4 EFNA4-EFNA3 EFNB1 EFNB2 EFTUD2 EGF EGFL7 EGLN1 EGLN2 EGR1 EHBP1 EHBP1-AS1 EHD1 EHD4 EHMT1 EHMT2
EI24 EIF1 EIF1AD EIF1AX EIF1B EIF2A EIF2AK3 EIF2AK3-DT EIF2AK4 EIF2B1 EIF2B2 EIF2B3 EIF2B4 EIF2B5 EIF2D EIF2S2 EIF2S3 EIF3B EIF3D EIF3E EIF3F EIF3G EIF3H EIF3K EIF3M
EIF4A1 EIF4A2 EIF4A3 EIF4E1B EIF4E2 EIF4E3 EIF4EBP1 EIF4EBP3 EIF4ENIF1 EIF4G1 EIF5 EIF5B ELAC2 ELAVL1 ELAVL2 ELF1 ELF3 ELK1 ELK3 ELL ELL2 ELMO1 ELMO1-AS1 ELMO2 ELMOD1
ELMOD2 ELMOD3 ELN ELN-AS1 ELOA ELOA-AS1 ELOB ELOC ELOF1 ELOVL1 ELOVL4 ELOVL5 ELP1 ELP2 ELP4 ELP6 EMB EMC1 EMC1-AS1 EMC10 EMC2 EMC3 EMC4 EMC6 EMC7
EMC8 EMC9 EMD EME1 EME2 EMG1 EMG1-1 EMILIN3 EML1 EML2 EML5 EML6 EMP3 EMSY EMSY-DT EN1 EN2 EN2-DT ENAH ENDOV ENKD1 ENKUR ENO1 ENO1-AS1 ENO2
ENO3 ENOPH1 ENOX2 ENPP2 ENPP3 ENPP4 ENPP5 ENPP7P14 ENSA ENSG00000004866 ENSG00000064489 ENSG00000069712 ENSG00000100101 ENSG00000105793 ENSG00000105889 ENSG00000111780 ENSG00000111850 ENSG00000115239 ENSG00000116957 ENSG00000119812 ENSG00000120709 ENSG00000123009 ENSG00000124224 ENSG00000124593 ENSG00000130703
ENSG00000133808 ENSG00000133961 ENSG00000137843 ENSG00000139323 ENSG00000140650 ENSG00000141979 ENSG00000144455 ENSG00000144785 ENSG00000145075 ENSG00000146147 ENSG00000149557 ENSG00000152926 ENSG00000154874 ENSG00000156273 ENSG00000158169 ENSG00000159216 ENSG00000159712 ENSG00000162685 ENSG00000163156 ENSG00000164053 ENSG00000166272 ENSG00000166848 ENSG00000167774 ENSG00000167807 ENSG00000168852
ENSG00000169093 ENSG00000169253 ENSG00000171570 ENSG00000174840 ENSG00000175170 ENSG00000175841 ENSG00000176222 ENSG00000176700 ENSG00000177197 ENSG00000177337 ENSG00000180385 ENSG00000181222 ENSG00000181227 ENSG00000182109 ENSG00000182230 ENSG00000183929 ENSG00000184012 ENSG00000184220 ENSG00000184414 ENSG00000185168 ENSG00000186047 ENSG00000186184 ENSG00000186301 ENSG00000186369 ENSG00000186448
